phosphatidylcholine binding
Bos taurus, Gene Ontology annotations

Binding to a phosphatidylcholine, a glycophospholipid in which a phosphatidyl group is esterified to the hydroxyl group of choline.

Identifier: GO:0031210
Parent terms: is a phospholipid binding; is a cation binding; is a quaternary ammonium group binding
Aspect: molecular function
Evidence codes: IBA biological aspect of ancestor; IDA direct assay; IEA electronic annotation; ISS sequence or structural similarity

Genes annotated directly (7):
- PCTPC (phosphatidylcholine transfer protein C): enables, ISS; IBA
- PITPNA (phosphatidylinositol transfer protein alpha): enables, IBA
- PITPNB (phosphatidylinositol transfer protein beta): enables, IBA
- PITPNM1 (phosphatidylinositol transfer protein membrane associated 1): enables, IBA
- RPE65 (retinoid isomerohydrolase RPE65): enables, IDA PMID:19892706
- SERPINA5 (serpin family A member 5): enables, ISS
- VDAC2 (voltage dependent anion channel 2): enables, ISS; IEA

Genes annotated directly: enables, IEA (9):
ABCA1, APOA2, APOA4, APOA5, CHMP3, GPR119, GPR12, RASGRP1, SCARB2
